GO term: synaptic vesicle
Species: Canis lupus familiaris
Database: Gene Ontology annotations
Description: A secretory organelle, typically 50 nm in diameter, of presynaptic nerve terminals; accumulates in high concentrations of neurotransmitters and secretes these into the synaptic cleft by fusion with the 'active zone' of the presynaptic plasma membrane.
Identifier: GO:0008021
Parent terms: is a exocytic vesicle; part of presynapse
Child terms with annotated genes: synaptic vesicle membrane (85)
Aspect: cellular component
Evidence codes: IBA biological aspect of ancestor; IEA electronic annotation; ISS sequence or structural similarity

Genes annotated directly (3):
- CLN3 (CLN3 lysosomal/endosomal transmembrane protein, battenin): located in, IEA; ISS
- LAMP5 (lysosomal associated membrane protein family member 5): is active in, IEA
- UBE3A (ubiquitin protein ligase E3A): is active in, IEA

Genes annotated directly: located in, IEA (40):
AMPH, BIN1, CADM1, CLCN3, CLCN4, CLCN5, COPS5, DNAJC5, GRIN2A, LAMP1, LRRK2, MT-III, NCSTN, NDEL1, PICALM, PPT1, RABAC1, RNF112, ROGDI, SLC30A3, STX11, STX19, STX1B, STX2, STX7,
SV2A, SV2B, SV2C, SYN1, SYN2, SYN3, SYNPR, SYP, SYPL1, SYPL2, SYT7, TH, TMEM230, TOR1A, TRIM9

Genes annotated directly: is active in, IBA | located in, IEA (13):
- PICK1 (protein interacting with PRKCA 1)
- NTF4 (neurotrophin 4)
- NTF3 (neurotrophin 3)
- STX12 (syntaxin 12)
- SYNGR3 (synaptogyrin 3)
- SLC6A17 (solute carrier family 6 member 17)
- RAB3A (RAB3A, member RAS oncogene family)
- SNAPIN (SNAP associated protein)
- BDNF (brain derived neurotrophic factor)
- NGF (nerve growth factor)
- TPRG1L (tumor protein p63 regulated 1 like)
- LGI3 (leucine rich repeat LGI family member 3)
- SNAP91 (synaptosome associated protein 91)

Genes annotated directly: is active in, IBA (6):
- AP2M1 (adaptor related protein complex 2 subunit mu 1)
- SEPTIN1 (septin 1)
- STON1 (stonin 1)
- SYNGR1 (synaptogyrin 1)
- SYNGR2 (synaptogyrin 2)
- SYNGR4 (synaptogyrin 4)

Further genes annotated to more specific terms (64):
RAB26, SEMA4C, SCAMP1, MCTP2, PTPRS, RPH3A, SLC17A5, ATM, CLTB, SLC17A6, RAB5A, SLC18A2, SVOP, SYT8, A0A8I3PF02, SLC18A3, SNCA, DNM1L, GPR151, ATP6V1G3, SLC18B1, TAFA4, ATP6V0A1, BORCS5, DTNBP1,
UNC13B, ATP6AP2, TMEM163, SLC32A1, ATP6V1F, SYT1, CPLX3, ATP2B1, OTOF, RAB7A, SYT13, SLC17A7, DOC2A, ATP6V1G2, SCAMP5, SLC35G2, MCTP1, SYT2, GABRA2, SYT5, A0A8I3N6N7, LOC119868890, SYT12, CLTA, SLC35F1,
STX10, SLC35D3, ATP6V1B2, SLC9B2, UNC13C, ATP6V1C1, SLC17A8, ATP6V0C, PHAF1, UNC13A, ATP6V1G1, SYNDIG1, STX1A, SLC18A1
